Transcription factor: ZNF300 (zinc finger protein 300)
Species: Homo sapiens
Database: ChEA3 tissue library, other lower GI
Content: genes co-expressed with the factor in samples of this tissue

Co-expressed genes (300):
ZNF354C, HECTD2, TIA1, XPO1, CPSF6, CCDC14, SMARCAD1, ZDHHC17, EPM2AIP1, BCLAF1, RBM26, TOP2B, FUBP1, SMARCA5, HLTF, NUDT21, MIB1, INTS6L, ZNF117, CASD1, C18orf54, EFCAB7, SRSF10, RCBTB2, SFPQ,
SLC25A36, MTX3, G2E3, ZNF711, CCNJ, CEP85L, ZFP1, BMI1, ZNF732, CGGBP1, GNPDA2, IFT80, ZBTB33, FAM13B, PTAR1, NFYB, ZNF84, QKI, SRSF1, NEDD1, FANCL, FIGNL1, ZNF92, NAP1L3, HAUS6,
PRKD3, ELMOD2, FBXO11, CENPI, DCAF16, THOC1, TIGD7, PLK4, ETAA1, MSANTD3-TMEFF1, G3BP1, IMPACT, MATR3, SMAD5, GABPA, STT3B, DZIP3, RBBP4, POT1, ATF2, ZNF107, TMEM106B, CHML, ZNF146, ZNF25,
GEN1, TAS2R20, SYNCRIP, TRAPPC13, USP1, DSCC1, ZNF770, FAM76B, ZNF184, POLI, ABCA11P, DNA2, SLC25A40, GOPC, ZNF510, MBTD1, CDC7, BBS10, ZNF24, SEPTIN7, AC008914.1, SLC39A10, HP1BP3, SUV39H2, RFX3,
HDAC2, ZBTB41, PTBP2, LIN9, IPO7, UBA6, MANEA, WDR36, RANBP6, SAMTOR, ZBTB26, ST6GAL2, BIVM, INPP5F, HMGN1, ZNF17, DCUN1D4, GPR180, FKTN, ZNF624, DCAF17, TMEM123, MYEF2, TTC14, B3GALNT1,
DCLRE1A, SP3, RBAK, HS2ST1, CBFB, ZNF260, SMAD4, PHF6, ZNF709, PABPC4L, NUP54, SMIM13, RNF146, INTS2, ABCE1, FBXO3, TRUB1, LEMD3, NFYA, RP11-611L7.2, DDX17, SET, FAR1, FRS2, AGPS,
SLC22A15, CYYR1, RCHY1, ZFYVE16, ZNF180, ZNF334, TASOR, YTHDC2, CTD-2561J22.2, AGL, TAF5, GPBP1, NHS, RBBP9, ERGIC2, RB1, ALG10B, CMTR2, NEMP1, MARCHF7, MSH2, OXR1, LANCL1, TNPO1, CNOT6,
OSBPL8, SMC6, SPIN1, ZBED5, FMR1, DDX6, GXYLT1, SMARCA1, DMTF1, CNOT7, TMEM168, PSIP1, ASF1A, TAS2R14, FGFR1OP2, MAP3K7, SOCS4, TUBE1, TRPC1, KCNA2, SRP9, NHLRC3, ZNF300P1, HFM1, NDC1,
APPL1, ZRANB2, PDIK1L, UBE3A, PPIP5K2, DNAJC10, ZBED8, ZFP62, ZNF736, ZNF326, ZNF248, DPY19L1, ZMYM1, TRIM23, RPE, GTF2A1, ZNF730, RMP64, UBA5, ZNF780B, KLHL7, TMEM263, PRPF40A, ZNF441, WDR35,
ZNF181, ZNF12, RFC3, ARL15, CHIC1, TCERG1, ZFP69B, PAIP1, PURB, ZNF112, HNRNPLL, SF3B1, HNRNPU, ARL5B, MSANTD2, TAF1A, PCMTD2, TRIM33, RAD21, ZNF781, LRRC40, ZMYND11, WSB1, AEBP2, KATNAL1,
ADAM22, POGLUT3, ATG4C, SENP6, TTK, RBM27, PCNX4, ZBTB44, AP1S2, XPO4, CTD-2623N2.3, RPRD1A, DPY19L2P1, PAN3, NUP58, RNF139, DPY19L3, MIS12, ZNF678, POLE2, ZNF287, RP11-210N13.1, B3GLCT, ZNF491, PRPF39,
NAA30, ZNF443, CCDC82, MIS18BP1, ZNF680, GASK1B, BORA, NXT2, KIF11, RNF138, ZBTB6, UBA3, EIF3EP1, LTN1, FAM8A1, DIPK2A, VN1R108P, ATRX, NECAB1, CCNC, ZNF572, MICU2, MEX3B, ALG6, PARPBP
